GO term: positive regulation of fast-twitch skeletal muscle fiber contraction
Species: Rattus norvegicus
Database: Gene Ontology annotations
Description: Any process that activates or increases the frequency, rate or extent of fast-twitch skeletal muscle contraction.
Identifier: GO:0031448
Synonyms: positive regulation of fast-twitch skeletal muscle contraction; up regulation of fast-twitch skeletal muscle contraction; up-regulation of fast-twitch skeletal muscle contraction; upregulation of fast-twitch skeletal muscle contraction
Parent terms: is a regulation of fast-twitch skeletal muscle fiber contraction; is a positive regulation of striated muscle contraction
Regulates: positively regulates fast-twitch skeletal muscle fiber contraction
Aspect: biological process
Evidence codes: IEA electronic annotation; IMP mutant phenotype; ISO sequence orthology; ISS sequence or structural similarity

Genes annotated directly (4):
- AABR07005775.1: involved in, IEA
- Actn3 (actinin alpha 3): involved in, IEA; ISO
- Atp2a1 (ATPase sarcoplasmic/endoplasmic reticulum Ca2+ transporting 1): involved in, ISS; ISO
- Mylk2 (myosin light chain kinase 2): involved in, IMP PMID:12748068
